Gene list: TG(20:3(5Z,8Z,11Z)/22:1(13Z)/20:5(5Z,8Z,11Z,14Z,17Z))
Species: Homo sapiens
Database: Harmonizome dataset HMDB Metabolites of Enzymes
Link: http://www.hmdb.ca/metabolites/HMDB51117
Set type: metabolite
Association: protein-metabolite associations by manual literature curation
Measurement: association by literature curation

Genes (34):
- APOA1 (apolipoprotein A1)
- APOA4 (apolipoprotein A4)
- APOA5 (apolipoprotein A5)
- APOB (apolipoprotein B)
- APOC3 (apolipoprotein C3)
- APOE (apolipoprotein E)
- CD36 (CD36 molecule (CD36 blood group))
- CEL (carboxyl ester lipase)
- CES1 (carboxylesterase 1)
- CETP (cholesteryl ester transfer protein)
- CPT1A (carnitine palmitoyltransferase 1A)
- CPT1B (carnitine palmitoyltransferase 1B)
- CPT2 (carnitine palmitoyltransferase 2)
- DGAT1 (diacylglycerol O-acyltransferase 1)
- DGAT2 (diacylglycerol O-acyltransferase 2)
- LIPA (lipase A, lysosomal acid type)
- LIPC (lipase C, hepatic type)
- LIPE (lipase E, hormone sensitive type)
- LIPF (lipase F, gastric type)
- LIPG (lipase G, endothelial type)
- LPL (lipoprotein lipase)
- MGLL (monoglyceride lipase)
- MOGAT1 (monoacylglycerol O-acyltransferase 1)
- MOGAT2 (monoacylglycerol O-acyltransferase 2)
- MOGAT3 (monoacylglycerol O-acyltransferase 3)
- MTTP (microsomal triglyceride transfer protein)
- P4HB (prolyl 4-hydroxylase subunit beta)
- PLB1 (phospholipase B1)
- PNLIP (pancreatic lipase)
- PNLIPRP1 (pancreatic lipase related protein 1)
- PNLIPRP2 (pancreatic lipase related protein 2 (gene/pseudogene))
- PNPLA3 (patatin like domain 3, 1-acylglycerol-3-phosphate O-acyltransferase)
- PNPLA4 (patatin like domain 4, phospholipase and triacylglycerol lipase)
- SLC27A1 (solute carrier family 27 member 1)
